Organism: Homo sapiens
Source: miEAA, miRTarBase mature

microRNAs (1):
hsa-miR-92a-3p

microRNA set: CKMT1B
